HSF
Homo sapiens, Harmonizome dataset MotifMap Predicted Transcription Factor Targets

interleukin 6. This gene encodes a cytokine that functions in inflammation and the maturation of B cells. In addition, the encoded protein has been shown to be an endogenous pyrogen capable of inducing fever in people with autoimmune diseases or infections. The protein is primarily produced at sites of acute and chronic inflammation, where it is secreted into the serum and induces a transcriptional inflammatory response through interleukin 6 receptor, alpha. The functioning of this gene is implicated in a wide variety of inflammation-associated disease states, including suspectibility to diabetes mellitus and systemic juvenile rheumatoid arthritis. [provided by RefSeq, Jun 2011] (NCBI Entrez Gene Database, 3569)

Set type: transcription factor
Association: target gene-transcription factor associations predicted using known transcription factor binding site motifs
Measurement: association by computational motif search

Genes (26):
ANKRD12, CBX8, CMIP, CRYGN, DHRS7C, EBF3, EFCAB3, EIF4A2, HOXB5, HSPA1B, HSPB2, HSPB2-C11orf52, INHBA-AS1, ITPR1, MIR711, NUTF2, OGT, PABIR3, PPP1R9A, RGS19, RNF157, SDK2, TENT5A, TLE4, ZDHHC9,
ZNF185
